Stomatitis
Homo sapiens, Enrichr library GeDiPNet 2023

Set type: genes associated with a disease
Resource: http://gedipnet.bicnirrh.res.in/

Genes (30):
BCOR, CD40LG, CSF3, FIP1L1, HLA-DQA1, HLA-DQB1, HYOU1, IFNA2, IL1RN, IRF2BP2, ITK, KYNU, LMBRD1, NABP1, NBN, NPM1, NUMA1, ORAI1, PLG, PML, PRKAR1A, RARA, RHOH, RNF125, STAT3,
STAT5B, TBL1XR1, XRCC1, ZAP70, ZBTB16
